GO term: protein binding (part 15 of 22)
Species: Mus musculus
Database: Gene Ontology annotations
Description: Binding to a protein.
Identifier: GO:0005515
Synonyms: protein amino acid binding
Parent terms: is a binding
Child terms with annotated genes: SNARE binding (113); opsonin binding (22); complement binding (26); farnesylated protein binding (1); G-protein alpha-subunit binding (43); fibronectin binding (40); p53 binding (76); opsin binding (5); dystroglycan binding (14); signaling receptor binding (1476); calmodulin binding (125); lamin binding (18); profilin binding (12); beta-catenin binding (115); cytoskeletal protein binding (1001); transcription factor binding (654); Wnt-protein binding (30); growth factor binding (144); enzyme binding (2388); protein domain specific binding (804); cytokine binding (146); clathrin binding (51); cyclin binding (35); hemoglobin binding (10); GTP-dependent protein binding (27); beta-2-microglobulin binding (26); kininogen binding (4); heat shock protein binding (155); translation initiation factor binding (38); G-protein beta-subunit binding (26); G-protein gamma-subunit binding (3); haptoglobin binding (4); ubiquitin-like protein binding (115); copper-dependent protein binding (3); GTPase activating protein binding (21); apolipoprotein binding (18); very-low-density lipoprotein particle binding (5); inhibin binding (5); nodal binding (5); co-receptor binding (12); histone binding (163); identical protein binding (2563); X11-like protein binding (1); ATP-dependent protein binding (12); laminin binding (32); proteoglycan binding (53); angiostatin binding (4); phosphatidylinositol 3-kinase binding (43); insulin binding (5); insulin receptor substrate binding (15); transmembrane transporter binding (179); S100 protein binding (14); bone sialoprotein binding (1); alpha-catenin binding (12); gamma-catenin binding (14); dynein light chain binding (12); dynein heavy chain binding (15); dynein intermediate chain binding (40); TRAIL binding (3); SMAD binding (87)
Aspect: molecular function
Further genes annotated only to more specific terms: 3836
Evidence codes: IDA direct assay; IGI genetic interaction; IMP mutant phenotype; IPI physical interaction; ISS sequence or structural similarity

Genes annotated directly, continued:
- Pkp2 (plakophilin 2): enables, IPI with Ctnnb1 (occurs in heart; has input Ctnnb1) PMID:17535849
- Pkp3 (plakophilin 3): enables, IPI with Ctnnb1 (has input Ctnnb1) PMID:17535849; IPI with Rb1 PMID:36689330; IPI with Cdkn1a PMID:36689330
- Plaa: enables, IPI with Hdac6 (has input Hdac6) PMID:11689694; IPI with Vcp (has input Vcp) PMID:19805280
- Plac8: enables, IPI with Plscr1 (has input Plscr1) PMID:16611984; IPI with Cebpb (occurs in brown adipocyte; has input Cebpb) PMID:21982742
- Plagl1: enables, IPI with Rarg (has input Rarg) PMID:19389355
- Plau: enables, IPI with Slurp1 (has input Slurp1) PMID:25168896; IPI with Slurp1 PMID:25168896
- Plaur: enables, IPI with Srpx2 PMID:19667118
- Plcb1: enables, IPI with Srsf3 PMID:17022104
- Plcb4: enables, IPI with Itpr1 (has input Itpr1) PMID:15579147; IPI with Homer1 (has input Homer1) PMID:15579147
- Plcd1: enables, IPI with Rabl2 (occurs in testis; has input Rabl2) PMID:23055941
- Plce1: enables, IPI with Ryr2 PMID:23540699
- Plcg1: enables, IPI with Vil1 PMID:12937273; IPI with Lcp2 (has input Lcp2) PMID:15599401; IPI with Epor PMID:15953601; IPI with Grb2 PMID:15953601; 8 more
- Plcg2: enables, IPI with Fhl2 PMID:15102471; IPI with Fn1 PMID:15102471; IPI with Trim27 PMID:15102471; IPI with Zbtb7b PMID:15102471; 10 more
- Pld1: enables, IPI with Psen1 PMID:16449386
- Pld4: enables, IPI with Syp (has input Syp) PMID:18706977
- Pld6: enables, IPI with Mov10l1 PMID:25762440; IPI with Gk2 PMID:28852571
- Plec: enables, IPI with Fer (part of negative regulation of protein kinase activity) PMID:12200133; IPI with Vim PMID:15128297; IPI with Prkag1 PMID:16608880; IPI with Utrn PMID:17389230; 8 more
- Plek2 (pleckstrin 2): enables, IPI with Cfl1 (part of actin cytoskeleton organization; part of erythrocyte enucleation; occurs in erythroblast; occurs in liver) PMID:24747950
- Plekha2: enables, IPI with UniProtKB:O75970 PMID:11802782
- Plekha7: enables, IPI with UniProtKB:O35889 (has input Afdn) PMID:23990464; IPI with UniProtKB:O60716 (has input Ctnnd1) PMID:23990464; IPI with Camsap3 PMID:23990464
- Plekhb1: enables, IPI with Myo7a (has input Myo7a) PMID:15976448; IPI with Myo1c (has input Myo1c) PMID:15976448; IPI with Myo1c PMID:15976448; IPI with Myo7a PMID:15976448
- Plekhg5: enables, IPI with Myo6 (has input Myo6) PMID:16467373; IPI with Gipc1 (has input Gipc1) PMID:16467373; IPI with Amotl2 (has input Amotl2) PMID:18824598; IPI with Amot (has input Amot) PMID:18824598; 1 more
- Plekhh2: enables, IPI with Tgfb1i1 PMID:22832517
- Plekhm1: enables, IPI with Pafah1b1 (has input Pafah1b1) PMID:22073305; IPI with Rab7 PMID:27777970; IPI with Fam98a PMID:27777970; IPI with Map3k7 PMID:27777970; 2 more
- Plekhm3: enables, IPI with Akt1 PMID:19028694
- Plekhn1: enables, IPI with Traf1 PMID:15102471
- Plekho1: enables, IPI with Capzb (has input Capzb) PMID:22553210; IPI with Arpc2 (has input Arpc2) PMID:22553210; IPI with Arpc1a (has input Arpc1a) PMID:22553210
- Plgrkt (plasminogen receptor, C-terminal lysine transmembrane protein): enables, IPI with UniProtKB:P00747 PMID:19897580
- Plin1: enables, IPI with Abhd5 PMID:16679289; IPI with Abhd5 (has input Abhd5) PMID:34023333; IPI with Lipe (occurs in lipid droplet) PMID:38167864; IPI with Apol6 (occurs in lipid droplet) PMID:38167864
- Plin2: enables, IPI with UniProtKB:Q6QA69 PMID:15136565; IPI with Hspa8 PMID:25961502; IPI with UniProtKB:Q8C262 PMID:37195149
- Plin3: enables, IPI with Hspa8 PMID:25961502
- Plin5: enables, IPI with Plin5 PMID:21148142; IPI with Abhd5 PMID:21148142
- Plk1: enables, IPI with UniProtKB:Q8IWB6 PMID:22405274; IPI with Meikin (has input Meikin) PMID:25533956; IPI with Meikin PMID:25533956; IPI with PR:000049973 (has input PR:000049973) PMID:27979967; 1 more
- Plk3: enables, IPI with Pten PMID:20940307
- Plk4: enables, IPI with UniProtKB:P02686-1 PMID:17174311; IPI with UniProtKB:P03772 PMID:17174311; IPI with UniProtKB:Q8WWL7 PMID:17174311; IPI with Hand1 PMID:17891141
- Pln (phospholamban): enables, IPI with Atp2a2 (occurs in heart; has input Atp2a2) PMID:15201433; IPI with Zdhhc16 PMID:26644582; IPI with Atp2a2 PMID:27923914; IPI with Atp2a1 PMID:30299255; 3 more
- Plod1 (procollagen-lysine, 2-oxoglutarate 5-dioxygenase 1): enables, IPI with P3h4 PMID:27119146
- Plp1: enables, IPI with Dusp6 (has input Dusp6) PMID:15284227
- Plppr3: enables, IPI with Trim67 (has input Trim67) PMID:22337885; IPI with Plppr4 (has input Plppr4) PMID:22337885
- Plppr4: enables, IPI with Prkcsh (has input Prkcsh) PMID:22337885; IPI with Plppr4 (has input Plppr4) PMID:22337885
- Pls1: enables, IPI with Krt19 (occurs in enterocyte; has input Krt19) PMID:19321664
- Plscr1: enables, IPI with Trpc1 PMID:32110987; IPI with Trpc4 PMID:32110987; IPI with Trpc5 PMID:32110987
- Plscr2: enables, IPI with Krtap13-22 (has input Krtap13-22) PMID:11591653
- Plxdc1: enables, IPI with UniProtKB:B5DFC9 PMID:16574105; IPI with UniProtKB:P08460 PMID:16574105
- Plxna1 (plexin A1): enables, IPI with Nrp2 (has input Nrp2) PMID:10520994; IPI with Nrp1 (has input Nrp1) PMID:10520994; IPI with Kdr (has input Kdr) PMID:14977921; IPI with Sema6d (has input Sema6d) PMID:14977921; 4 more
- Plxna2: enables, IPI with Sema6a PMID:20877282; IPI with Sema6a PMID:20881961; IPI with Nrp1 PMID:23104057
- Plxna4: enables, IPI with Sema6a (has input Sema6a) PMID:15814794; IPI with Sema6b (has input Sema6b) PMID:15814794; IPI with Sema6a PMID:20606624
- Plxnb1: enables, IPI with Arhgef11 PMID:12123608; IPI with Arhgef12 PMID:12123608; IPI with Sema4d (has input Sema4d) PMID:15330859; IPI with Sema4d PMID:22019888
- Plxnb2: enables, IPI with Arhgef11 PMID:12123608; IPI with Sema4d (has input Sema4d) PMID:15330859
- Plxnb3: enables, IPI with UniProtKB:Q6RUV5 PMID:20696765; IPI with Fscn1 PMID:21706053
- Plxnd1: enables, IPI with Nrp1 (has input Nrp1) PMID:15239958; IPI with UniProtKB:O15041 PMID:25985275
- Pmaip1: enables, IPI with Mcl1 PMID:15694340; IPI with UniProtKB:Q07820 PMID:16697956; IPI with Mcl1 PMID:17389404; IPI with Mcl1 PMID:18589438; 1 more
- Pmepa1: enables, IPI with Nedd4 PMID:11042109
- Pmf1: enables, IPI with Nfe2l2 PMID:11583586
- Pmfbp1: enables, IPI with Cntln PMID:34389728; IPI with Sun5 PMID:34389728
- Pml: enables, IPI with UniProtKB:P06730 (occurs in nuclear body) PMID:11575918; IPI with UniProtKB:P06730 (occurs in nuclear body) PMID:12167712; IPI with UniProtKB:Q9EPH0 PMID:12529400; IPI with Zfyve9 (has input Zfyve9) PMID:15356634; 13 more
- Pmp22 (peripheral myelin protein 22): enables, IPI with Itgb4 (has input Itgb4) PMID:16436605; IPI with Itga6 (has input Itga6) PMID:16436605; IPI with Cdh1 (has input Cdh1) PMID:27583434; IPI with Itgb4 (has input Itgb4) PMID:29315582
- Pnkd (paroxysmal nonkinesiogenic dyskinesia): enables, IPI with Rims1 (has input Rims1) PMID:25730884; IPI with Rims2 (has input Rims2) PMID:25730884
- Pnpla2 (patatin-like phospholipase domain containing 2): enables, IPI with Abhd5 PMID:16679289; IPI with Plin5 PMID:21148142
- Poc5: enables, IPI with Gtf2e2 (has input Gtf2e2) PMID:11591653
- Poglut1: enables, IPI with Crb2 PMID:26496195
- Pola1: enables, IPI with Prim1 (occurs in cytoplasm) PMID:10523676; IPI with Pola2 (occurs in alpha DNA polymerase:primase complex) PMID:10523676; IPI with Pot1b, Pot1a PMID:33711210; IPI with Pot1a PMID:33711210; 1 more
- Pola2: enables, IPI with Pola1 (occurs in alpha DNA polymerase:primase complex) PMID:10523676; IPI with Pola1 (has input Pola1) PMID:9584195
- Pole3: enables, IPI with Chrac1 (has input Chrac1) PMID:11000277
- Polg: enables, IPI with Dnaja3 (has input Dnaja3) PMID:16327803; IPI with Trp53 PMID:21909133; IPI with Sod2 PMID:21909133
- Polk: enables, IPI with Irf8 (has input Irf8) PMID:25331958
- Polr1a: enables, IPI with Cavin1 PMID:10589839; IPI with Polr1d (has input Polr1d) PMID:15226435; IPI with Polr1g (has input Polr1g) PMID:15226435; IPI with Polr1b (has input Polr1b) PMID:9236775
- Polr1b: enables, IPI with Eif3l (has input Eif3l) PMID:11592397; IPI with Polr1e (has input Polr1e) PMID:8921381; IPI with Polr1a (has input Polr1a) PMID:9236775
- Polr1d (polymerase (RNA) I polypeptide D): enables, IPI with Polr1a (has input Polr1a) PMID:15226435
- Polr1e: enables, IPI with PR:P25976 (has input PR:P25976) PMID:11592397; IPI with Eif3l (has input Eif3l) PMID:11592397; IPI with Polr1g (has input Polr1g) PMID:15226435; IPI with Polr1b (has input Polr1b) PMID:8921381
- Polr1g: enables, IPI with Polr1a (has input Polr1a) PMID:15226435; IPI with Taf1a (has input Taf1a) PMID:15226435; IPI with Polr1e (has input Polr1e) PMID:15226435
- Polr2a: enables, IPI with Srsf2 PMID:18641664; IPI with Supt6 PMID:19141475; IPI with Brd4 (has input Brd4) PMID:22509028; IPI with Per2 PMID:22767893; 4 more
- Polr2c: enables, IPI with Cchcr1 (has input Cchcr1) PMID:16141233; IPI with PR:O08740 (has input PR:O08740) PMID:9034305
- Polr2j: enables, IPI with Polr2c (has input Polr2c) PMID:9034305
- Polrmt: enables, IPI with Sirt3, Foxo3 (part of cellular response to glucose starvation) PMID:23283301
- Pomc: enables, IPI with Chga (has input Chga) PMID:16219686; IPI with Scg3 (has input Scg3) PMID:16219686; IPI with Cpe (has input Cpe) PMID:16219686
- Pomp: enables, IPI with E330034G19Rik (has input E330034G19Rik) PMID:23429752
- Popdc1: enables, IPI with Tjp1 PMID:16188940; IPI with Arhgef25 PMID:18541910; IPI with Vamp3 PMID:20057356; IPI with UniProtKB:P63025 PMID:20057356; 4 more
- Porcn: enables, IPI with Wnt1 (has input Wnt1) PMID:10866835; IPI with Wnt3 (has input Wnt3) PMID:10866835; IPI with Wnt4 (has input Wnt4) PMID:10866835; IPI with Wnt5a (has input Wnt5a) PMID:10866835; 5 more
- Pot1a: enables, IPI with Col24a1 (has input Col24a1) PMID:17053789; IPI with Acd (has input Acd) PMID:17053789; IPI with Tpp1 PMID:17053789; IPI with Acd PMID:17632522; 2 more
- Pot1b: enables, IPI with Acd (has input Acd) PMID:17053789; IPI with Pot1a (has input Pot1a) PMID:17053789
- Pou1f1 (POU domain, class 1, transcription factor 1): enables, IPI with Gata2 (has input Gata2) PMID:10367888; IPI with Nr1i3 (has input Nr1i3) PMID:11891224; IPI with Nr1i2 (has input Nr1i2) PMID:11891224; IPI with UniProtKB:P11473 PMID:11891224; 1 more
- Pou2af1: enables, IPI with Pou2af1 PMID:10329190; IPI with UniProtKB:Q8IUQ4 PMID:11483518; IPI with Syk PMID:16713566
- Pou2f1: enables, IPI with Tle5 (has input Tle5) PMID:16002402; IPI with Tle4 (has input Tle4) PMID:16002402
- Pou3f2: enables, IPI with Isl1 PMID:24643061
- Pou3f3: enables, IPI with Nr3c1 PMID:11997177; IPI with Ar PMID:11997177
- Pou4f1: enables, IPI with Hipk2 (has input Hipk2) PMID:15492043; IPI with Pou4f2 PMID:8537352; IPI with Esr1 PMID:9448000
- Pou4f2: enables, IPI with Dlx2 PMID:21875655; IPI with Dlx1 PMID:21875655; IPI with Isl1 PMID:24643061; IPI with Isl2 PMID:24643061; 4 more
- Pou4f3: enables, IPI with Isl1 PMID:24643061
- Pou5f1: enables, IPI with Sox15 (has input Sox15) PMID:15863505; IPI with Sox2 (has input Sox2) PMID:15863505; IPI with Ewsr1 (occurs in nucleus) PMID:15917470; IPI with Cdx2 (has input Cdx2) PMID:16325584; 34 more
- Ppara: enables, IPI with Rxra (has input Rxra) PMID:16271724; IPI with Cpt1a (has input Cpt1a) PMID:16271724; IPI with Lpin1 PMID:16950137; IPI with Prdm16 PMID:18719582; 9 more
- Ppard: enables, IPI with Rxra (has input Rxra) PMID:10385625; IPI with PR:O09000 (has input PR:O09000) PMID:15001550; IPI with Ncoa1 (has input Ncoa1) PMID:15001550; IPI with PR:Q60974 (has input PR:Q60974) PMID:15001550; 8 more
- Pparg: enables, IPI with Fabp4 PMID:12077340; IPI with Sirt1 PMID:15175761; IPI with Ncor2 (has input Ncor2) PMID:15681609; IPI with Wwtr1 (has input Wwtr1) PMID:16099986; 15 more
- Ppargc1a: enables, IPI with Anapc1 (has input Anapc1) PMID:14744933; IPI with Mybbp1a (has input Mybbp1a) PMID:14744933; IPI with Cdc16 (has input Cdc16) PMID:14744933; IPI with Sirt1 PMID:15716268; 13 more
- Ppargc1b: enables, IPI with Mnat1 (has input Mnat1) PMID:17276355; IPI with Prdm16 PMID:17618855; IPI with Prdm16 PMID:18483224
- Ppfia1: enables, IPI with Lin7c (has input Lin7c) PMID:16186258; IPI with Grip1 (has input Grip1) PMID:19013515; IPI with Diaph1 (has input Diaph1) PMID:22266902; IPI with Erc2 (has input Erc2) PMID:23791195
- Ppfia2: enables, IPI with Ppfia2 (has input Ppfia2) PMID:16186258; IPI with Cask (has input Cask) PMID:18054859; IPI with Cask (has input Cask) PMID:23791195; IPI with Erc2 (has input Erc2) PMID:23791195; 1 more
- Ppfia4: enables, IPI with Grip1 (has input Grip1) PMID:19013515; IPI with Erc2 (has input Erc2) PMID:23791195
- Ppia: enables, IPI with Prpf19 (has input Prpf19) PMID:16352598; IPI with Tardbp PMID:25678563
- Ppib: enables, IPI with P3h4 PMID:27119146; ISS (has input Crtap; has input P3h1)
- Ppic: enables, IPI with Lgals3bp (has input Lgals3bp) PMID:8341703
- Ppif: enables, IPI with Trp53 (has input Trp53) PMID:22726440; IPI with Trp53 PMID:22726440; IPI with UniProtKB:P01023 PMID:32814053; IPI with UniProtKB:P42858 PMID:32814053; 1 more
- Ppl: enables, IPI with Vim PMID:12244133; IPI with UniProtKB:Q01314 PMID:12244133; IPI with Bfsp1 (occurs in lens fiber; has input Bfsp1) PMID:19029034; IPI with Vim (occurs in lens fiber; has input Vim) PMID:19029034; 1 more
- Ppm1g: enables, IPI with Rabl2 (occurs in testis; has input Rabl2) PMID:23055941
- Ppm1j: enables, IPI with Ube2i (has input Ube2i) PMID:12633878
- Ppm1l (protein phosphatase 1 (formerly 2C)-like): enables, IPI with Map3k7 (has input Map3k7) PMID:12556533; IPI with UniProtKB:P27448 PMID:12556533; IPI with UniProtKB:Q9H3P7 PMID:22796112
- Ppox: enables, IPI with Ypel4 (has input Ypel4) PMID:34354145
- Ppp1ca: enables, IPI with Bcl2l2 (has input Bcl2l2) PMID:12115603; IPI with Bcl2l1 (has input Bcl2l1) PMID:12115603; IPI with Tbc1d13 (has input Tbc1d13) PMID:14640981; IPI with Ppp1r1a (has input Ppp1r1a) PMID:14966518; 15 more
- Ppp1cb: enables, IPI with Ppp1r3g (has input Ppp1r3g) PMID:21471512
- Ppp1cc: enables, IPI with Prkaca (has input Prkaca) PMID:12931191; IPI with Gck (has input Gck) PMID:12931191; IPI with Bad (has input Bad) PMID:12931191; IPI with Wasf1 (has input Wasf1) PMID:12931191; 5 more
- Ppp1r10: enables, IPI with UniProtKB:Q15554 PMID:19287395; IPI with UniProtKB:Q15554 PMID:20360068; IPI with UniProtKB:O94842 PMID:20516061; IPI with UniProtKB:P62136 PMID:20516061; 1 more
- Ppp1r11: enables, IPI with Ube2d2a, Tlr2 PMID:27805901
- Ppp1r12a: enables, IPI with Prkg1 PMID:18448676; IPI with Smtnl1 PMID:20634291
- Ppp1r13l: enables, IPI with Rela (has input Rela) PMID:15661756; IPI with Sptan1 PMID:37284462
- Ppp1r1a: enables, IPI with Ppp1ca (occurs in heart; has input Ppp1ca) PMID:14966518
- Ppp1r3b: enables, IPI with Gys2 PMID:31553910
- Ppp1r3g (protein phosphatase 1, regulatory subunit 3G): enables, IPI with Ppp1ca, Gys2 PMID:31553910
- Ppp1r42 (protein phosphatase 1, regulatory subunit 42): enables, IPI with UniProtKB:Q9QWT9 PMID:18237440; IPI with Ppp1cc PMID:19886865; IPI with Kif5b PMID:19886865; IPI with Ppp1cc PMID:21738792
- Ppp1r7: enables, IPI with Ppp1ca PMID:25593058
- Ppp1r8 (protein phosphatase 1, regulatory subunit 8): enables, IPI with Ppp1cc (has input Ppp1cc) PMID:14640981
- Ppp1r9a: enables, IPI with Arhgef2 (has input Arhgef2) PMID:15996550; IPI with Ppp1r9b (has input Ppp1r9b) PMID:15996550; IPI with Rac3 (has input Rac3) PMID:16525025; IPI with UniProtKB:P41220 (occurs in brain) PMID:17464283
- Ppp1r9b: enables, IPI with Dcx (has input Dcx) PMID:14550532; IPI with Ppp1r9a (has input Ppp1r9a) PMID:15996550; IPI with Arhgef2 (has input Arhgef2) PMID:15996550; IPI with Rgs2 (has input Rgs2) PMID:17464283; 1 more
- Ppp2ca: enables, IPI with UniProtKB:Q9Y570 PMID:10318862; IPI with Nr1i3 (has input Nr1i3) PMID:12885400; IPI with Nr3c1 (has input Nr3c1) PMID:12885400; IPI with Hdac1 (has input Hdac1) PMID:16109736; 15 more
- Ppp2cb: enables, IPI with Nr1i3 (has input Nr1i3) PMID:12885400; IPI with Nr3c1 (has input Nr3c1) PMID:12885400; IPI with Bcl2 (occurs in brain; has input Bcl2) PMID:16717086
- Ppp2r1a: enables, IPI with Nr1i3 (has input Nr1i3) PMID:12885400; IPI with Nr3c1 (has input Nr3c1) PMID:12885400; IPI with Bad (has input Bad) PMID:12944463; IPI with UniProtKB:P40146 PMID:16258073; 7 more
- Ppp2r1b: enables, IPI with Unc5b PMID:21172653
- Ppp2r3c: enables, IPI with Ppp2r1a (has input Ppp2r1a) PMID:18715506
- Ppp2r3d: enables, IPI with Ppp2r1a (has input Ppp2r1a) PMID:18715506
- Ppp2r5a: enables, IPI with Ank2 (has input Ank2) PMID:17416611
- Ppp2r5c: enables, IPI with UniProtKB:P30153 PMID:8617797
- Ppp2r5d: enables, IPI with Ppp2ca (occurs in dorsal root ganglion; has input Ppp2ca) PMID:19029245; IPI with Ppp2ca (occurs in forebrain; has input Ppp2ca) PMID:19029245; IPI with Ppp2ca (occurs in spinal cord; has input Ppp2ca) PMID:19029245; IPI with Ntrk1 (occurs in dorsal root ganglion; has input Ntrk1) PMID:19029245; 2 more
- Ppp3ca: enables, IPI with Gabrg2 (has input Gabrg2) PMID:12574411; IPI with Gabra1 (has input Gabra1) PMID:12574411; IPI with Gabrb2 (has input Gabrb2) PMID:12574411; IPI with Bcl2 (occurs in brain; has input Bcl2) PMID:12617961; 13 more
- Ppp3cb (protein phosphatase 3, catalytic subunit, beta isoform): enables, IPI with UniProtKB:Q9WVC7 PMID:19883655; IPI with Akap5 PMID:22940692; IPI with Traf3 PMID:26029823; IPI with Map3k14 PMID:26029823; 1 more
- Ppp3cc: enables, IPI with Unc119 PMID:31696965; IPI with Spata33 (has input Spata33) PMID:34446558; IPI with Vdac2 PMID:34446558
- Ppp3r1 (protein phosphatase 3, regulatory subunit B, alpha isoform (calcineurin B, type I)): enables, IPI with Map3k5 PMID:16648474; IPI with UniProtKB:Q99828 PMID:20639889; IPI with Cib1 PMID:20639889
- Ppp3r2: enables, IPI with Spata33 PMID:34446558
- Ppp4c: enables, IPI with Ppp4r4 (has input Ppp4r4) PMID:18715871; IPI with Ppp4r3a (occurs in liver; has input Ppp4r3a) PMID:20876121; IPI with Ppp4r3b (occurs in liver; has input Ppp4r3b) PMID:20876121
- Ppp4r2: enables, IPI with Ppp4r3a (occurs in liver; has input Ppp4r3a) PMID:20876121; IPI with Ppp4r3b (occurs in liver; has input Ppp4r3b) PMID:20876121
- Ppp4r3a: enables, IPI with Ppp4c (occurs in liver; has input Ppp4c) PMID:20876121; IPI with Ppp4r2 (occurs in liver; has input Ppp4r2) PMID:20876121
- Ppp4r3b: enables, IPI with Ppp4c (occurs in liver; has input Ppp4c) PMID:20876121; IPI with Ppp4r2 (occurs in liver; has input Ppp4r2) PMID:20876121
- Ppp4r4: enables, IPI with Ppp4c (has input Ppp4c) PMID:18715871
- Ppp5c: enables, IPI with UniProtKB:Q99829 PMID:12522145; IPI with Nr3c1 (has input Nr3c1) PMID:12885400
- Ppt1: enables, IPI with Cln5 PMID:19941651
- Prag1: enables, IPI with UniProtKB:P46531 PMID:25038227
- Pramel13: enables, IPI with Mageb4 PMID:37451217
- Pramel7 (PRAME like 7): enables, IPI with Uhrf1 PMID:28604677
- Prap1: enables, IPI with Mttp PMID:33168624
- Prdm1: enables, IPI with UniProtKB:P63165 PMID:21722636; IPI with Eeig1 PMID:32741026; IPI with Prdm1 (has input Prdm1) PMID:18845144
- Prdm13: enables, IPI with Ascl1 (occurs in neural tube; has input Ascl1) PMID:23639443
- Prdm14: enables, IPI with Esrrb PMID:26523946; IPI with Jarid2 PMID:26523946; IPI with Sall4 PMID:26523946
- Prdm16: enables, IPI with Smad3 PMID:17467076; IPI with Ppargc1a PMID:17618855; IPI with Ppargc1b PMID:17618855; IPI with Ppargc1a PMID:18483224; 8 more
- Prdm8: enables, IPI with Bhlhe22 (has input Bhlhe22) PMID:22284184
- Prdm9: enables, IPI with Sycp3, Ewsr1, Sycp1 PMID:27932493; IPI with Sycp3, Ewsr1, Sycp1, Rec8 PMID:27932493; IPI with Sycp3, Sycp1, Rec8 PMID:27932493; IPI with Ewsr1 PMID:27932493; 3 more
- Prdx1: enables, IPI with UniProtKB:Q13043 PMID:21516123
- Prdx2: enables, IPI with Tipin (has input Tipin) PMID:17141802
- Prdx4: enables, IPI with UniProtKB:Q8NBS9-1 PMID:24462249
- Prdx5: enables, IPI with Sod1 PMID:29128334
- Prdx6: enables, IPI with Ncf2 PMID:23401562
- Prepl (prolyl endopeptidase-like): enables, IPI with Ap1m1 PMID:23321636
- Prickle1: enables, IPI with Dvl1 (has input Dvl1) PMID:19788910; IPI with Clasp1 PMID:27378169; IPI with Clasp2 PMID:27378169; IPI with Phldb2 PMID:27378169; 1 more
- Prickle2: enables, IPI with Dvl1 (has input Dvl1) PMID:19788910; IPI with UniProtKB:E9PZ19 PMID:32641624
- Prim1: enables, IPI with Pola1 (occurs in cytoplasm) PMID:10523676
- Prima1: enables, IPI with UniProtKB:P23795 PMID:11804574
- Prkaa1: enables, IPI with Lipe PMID:15878856; IPI with Cry1 PMID:19833968; IPI with Ulk1 PMID:21258367; IPI with Srebf1 PMID:21459323; 3 more
- Prkaa2: enables, IPI with Cry1 PMID:19833968; IPI with Srebf1 PMID:21459323; IPI with Dusp29 PMID:30201684
- Prkab1: enables, IPI with Agl (occurs in skeletal musculature) PMID:15886229
- Prkaca: enables, IPI with UniProtKB:P48436 PMID:10805756; IPI with Sik1 PMID:12200423; IPI with Gck (has input Gck) PMID:12931191; IPI with Rsbn1 (has input Rsbn1) PMID:14724137; 16 more
- Prkag1: enables, IPI with Plec PMID:16608880
- Prkar1a: enables, IPI with Akap7 PMID:12804576; IPI with Dtnb PMID:17610895; IPI with Bcl2l11 PMID:21151042; IPI with Akap11 (has input Akap11) PMID:21502359; 2 more
- Prkar2a: enables, IPI with Pakap PMID:15102471; IPI with Myrip PMID:17827149; IPI with UniProtKB:Q8NFW9 PMID:17827149; IPI with Akap5 PMID:22940692; 1 more
- Prkar2b: enables, IPI with Dtnb PMID:17610895; IPI with Prkaca (occurs in dendrite) PMID:21614075; IPI with Prkaca (occurs in dendrite) PMID:22323819; IPI with Prkaca (occurs in dendrite) PMID:24464040; 3 more
- Prkca: enables, IPI with Cish (has input Cish) PMID:12618484; IPI with Clock PMID:17347670; IPI with Tdg (has input Tdg) PMID:19966277; IPI with Socs2 PMID:31578312
- Prkcb: enables, IPI with UniProtKB:Q13873 PMID:15188402; IPI with Trim41 (has input Trim41) PMID:17893151; IPI with UniProtKB:P56537 PMID:21665150; IPI with UniProtKB:P48736 PMID:23824069
- Prkcd: enables, IPI with Gja1 (occurs in cell-cell junction; occurs in plasma membrane) PMID:20338032
- Prkce: enables, IPI with Gja1 PMID:11139474; IPI with Ywhab PMID:18237277; IPI with Ywhab PMID:18604201; IPI with Ywhab PMID:19429675; 1 more
- Prkcg (protein kinase C, gamma): enables, IPI with Bmal1 PMID:23185022
- Prkch: enables, IPI with Rala PMID:21346190
- Prkci: enables, IPI with Wdfy2 PMID:16792529; IPI with Vamp2 PMID:17313651; IPI with UniProtKB:Q8TEW0 PMID:22579248; IPI with Mtss1 PMID:23446420
- Prkcq: enables, IPI with Nfix PMID:20178747; IPI with UniProtKB:Q8IVH8 PMID:21983831; IPI with Map4k3 PMID:21983831; IPI with Marcks PMID:9857183; 2 more
- Prkcsh: enables, IPI with Trim67 (has input Trim67) PMID:22337885; IPI with Plppr4 (has input Plppr4) PMID:22337885; IPI with Ganab PMID:27462106; IPI with Ptprc (has input Ptprc) PMID:9148925
- Prkcz (protein kinase C, zeta): enables, IPI with Wdfy2 PMID:16792529; IPI with Vamp2 PMID:17313651; IPI with Aurka (has input Aurka) PMID:19668197; IPI with Rela PMID:21131967; 1 more
- Prkd1: enables, IPI with UniProtKB:P05106 PMID:17485491
- Prkdc: enables, IPI with UniProtKB:P00533 (occurs in nucleus) PMID:21266349; IPI with Cry1 PMID:24158435; IPI with Cry2 PMID:24158435
- Prkg1 (protein kinase, cGMP-dependent, type I): enables, IPI with Gkap1 PMID:10671526; IPI with Irag1 (occurs in smooth muscle cell; has input Irag1) PMID:15483626; IPI with Bmpr2 PMID:19424179; IPI with Ppp1r12a PMID:18448676
- Prkg2: enables, IPI with Rab11b (has input Rab11b) PMID:18656450; IPI with Rab11a (has input Rab11a) PMID:18656450
- Prkn: enables, IPI with UniProtKB:Q969H0 PMID:12628165; IPI with Pacrg PMID:14532270; IPI with Ywhah PMID:16096643; IPI with Ranbp2 PMID:16332688; 6 more
- Prkra: enables, IPI with Tarbp2 PMID:17452327
- Prkrip1: enables, IPI with Gkap1 (has input Gkap1) PMID:12679338
- Prl2c2: enables, IPI with Igf2r (has input Igf2r) PMID:2963825
- Prlr: enables, IPI with Stat5a (has input Stat5a) PMID:20075866; IPI with Agap2 (has input Agap2) PMID:20075866; IPI with UniProtKB:Q99490-2 PMID:20075866
- Prmt1: enables, IPI with Khdrbs1 PMID:12529443; IPI with Smad6 PMID:17118358; IPI with Chtop (occurs in nucleus) PMID:19858291; IPI with Axin1 PMID:21242974
- Prmt2: enables, IPI with Rb1 PMID:16616919
- Prmt5 (protein arginine N-methyltransferase 5): enables, IPI with Prdm1 PMID:16699504; IPI with Chtop PMID:19858291; IPI with Ccnd1 PMID:20951943; IPI with Coprs PMID:22193545; 3 more
- Prmt6: enables, IPI with UniProtKB:Q13227 PMID:26070566
- Prmt7: enables, IPI with Ctcfl PMID:17048991
- Prnd: enables, IPI with Dpp6 (has input Dpp6) PMID:24225951
- Prnp: enables, IPI with Syn1 (has input Syn1) PMID:11571277; IPI with Grb2 (has input Grb2) PMID:11571277; IPI with Eri3 (has input Eri3) PMID:11571277; IPI with Grb2 PMID:15301538; 10 more
- Prol1: enables, IPI with Sell (has input Sell) PMID:11389866
- Prop1: enables, IPI with Ctnnb1 (has input Ctnnb1) PMID:16678101; IPI with Ctnnb1 PMID:16678101
- Prox1: enables, IPI with Rora PMID:23723244; IPI with Rorc PMID:23723244
- Prpf19: enables, IPI with Psmc5 PMID:17349974; IPI with Ppia (has input Ppia) PMID:16352598
- Prpf40a: enables, IPI with UniProtKB:Q9ULX6 PMID:16391387; IPI with Fmnl3 (has input Fmnl3) PMID:9171351
- Prph: enables, IPI with Myo5a (has input Myo5a) PMID:12403814; IPI with Sync PMID:20587592; IPI with Zwint (has input Zwint) PMID:25113441
- Prph2: enables, IPI with Rom1 (has input Rom1) PMID:20055437; IPI with Rom1 (has input Rom1) PMID:26420485
- Prrg2: enables, IPI with Nedd4 PMID:11042109
- Prrt2: enables, IPI with Syt1, Syt2, Snap25 PMID:27052163; IPI with Stx1a, Snap25 PMID:29056747
- Prss28 (serine protease 28): enables, IPI with Prss29 (has input Prss29) PMID:17156484
- Prss29: enables, IPI with Prss28 (has input Prss28) PMID:17156484
- Prtn3: enables, IPI with Irf8 (has input Irf8) PMID:25331958
- Psap: enables, IPI with Cd1d1 (has input Cd1d1) PMID:14684827; IPI with Chrna10 (occurs in cochlear outer hair cell; has input Chrna10) PMID:17167097; IPI with Grn PMID:26370502; IPI with Grn (occurs in lysosome) PMID:26370502; 1 more
- Psd: enables, IPI with UniProtKB:Q9CY18 PMID:24261326; IPI with Snx1 PMID:24261326
- Psen1: enables, IPI with PR:Q8CIQ7 (has input PR:Q8CIQ7) PMID:10854253; IPI with Icam5 (has input Icam5) PMID:11719200; IPI with Aph1a PMID:12522139; IPI with Dll1 (has input Dll1) PMID:12794186; 18 more
- Psen2: enables, IPI with Icam5 (has input Icam5) PMID:11719200; IPI with Ncstn (has input Ncstn) PMID:15474363; IPI with Aph1a (has input Aph1a) PMID:15474363; IPI with Psenen (has input Psenen) PMID:15474363; 3 more
- Psenen: enables, IPI with Psen1 (has input Psen1) PMID:15474363; IPI with Psen2 (has input Psen2) PMID:15474363; IPI with Aph1a (has input Aph1a) PMID:15474363; IPI with Psen1 (has input Psen1) PMID:21597003
- Psg17: enables, IPI with Cd9 (has input Cd9) PMID:11805154; IPI with Cd9 (has input Cd9) PMID:21669460
- Psma1: enables, IPI with Zfand2a (occurs in fibroblast; has input Zfand2a) PMID:16973439; IPI with UniProtKB:Q9UM47 PMID:17292860; IPI with Zfand2b PMID:18467495
- Psma3: enables, IPI with Atg7 (has input Atg7) PMID:11890701
- Psma6: enables, IPI with Psmb8 (occurs in testis; has input Psmb8) PMID:31915251; IPI with Psmb11 (occurs in cortical thymic epithelial cell; has input Psmb11) PMID:31915251; IPI with Pithd1 (occurs in testis; has input Pithd1) PMID:31915251; IPI with Psma8 (occurs in testis; has input Psma8) PMID:31915251
- Psma8: enables, IPI with Psma6 (occurs in testis; has input Psma6) PMID:31915251
- Psmb1 (proteasome (prosome, macropain) subunit, beta type 1): enables, IPI with Ccdc159 PMID:38236177
- Psmb11: enables, IPI with Psma6 (occurs in cortical thymic epithelial cell; has input Psma6) PMID:31915251
- Psmb8: enables, IPI with Pithd1 (occurs in testis; has input Pithd1) PMID:31915251
- Psmc2: enables, IPI with PR:P42859 (has input PR:P42859) PMID:17500595; IPI with UniProtKB:Q0PF16 PMID:22078707
- Psmc5: enables, IPI with Prpf19 PMID:17349974; IPI with Lyn (has input Lyn) PMID:19064729; IPI with UniProtKB:P19447 PMID:9173976
- Psmd1: enables, IPI with Zfand2a (has input Zfand2a) PMID:16973439
- Psmd10: enables, IPI with UniProtKB:P06400 PMID:17292836; IPI with UniProtKB:P43686 PMID:17292836
- Psmd11: enables, IPI with Rabl2 (occurs in testis; has input Rabl2) PMID:23055941; IPI with Phf24 (has input Phf24) PMID:25242222
- Psmd14: enables, IPI with Zfand2a (occurs in fibroblast; has input Zfand2a) PMID:16973439; IPI with UniProtKB:Q16186 PMID:17139257
- Psmd2: enables, IPI with Zfand2a (occurs in fibroblast; has input Zfand2a) PMID:16973439; IPI with Rfx4 (has input Rfx4) PMID:18218630; IPI with Rabl2 (occurs in testis; has input Rabl2) PMID:23055941
- Psmd3: enables, IPI with Rabl2 (occurs in testis; has input Rabl2) PMID:23055941
- Psme1 (proteasome (prosome, macropain) activator subunit 1 (PA28 alpha)): enables, IPI with Psme2 (has input Psme2) PMID:15944286
- Psme2 (proteasome (prosome, macropain) activator subunit 2 (PA28 beta)): enables, IPI with Psme1 (has input Psme1) PMID:15944286
- Psmg3: enables, IPI with Psmg4 PMID:17707236
- Psmg4: enables, IPI with Psmg3 PMID:17707236
- Pspc1: enables, IPI with UniProtKB:Q99KW6 PMID:11591653; IPI with Lmx1b PMID:23308148; IPI with Sfpq PMID:23308148
- Psrc1: enables, IPI with Mapre3 PMID:17310996
- Pstpip1: enables, IPI with Abl1 PMID:11163214; IPI with Ptpn12 PMID:11711533; IPI with Ptpn18 (has input Ptpn18) PMID:9265651; IPI with Ptpn12 PMID:9804817; 1 more
- Pstpip2: enables, IPI with Ptpn18 PMID:9804817
- Ptbp1: enables, IPI with Raver2 (has input Raver2) PMID:16051233
- Ptbp2: enables, IPI with Nova1 (has input Nova1) PMID:10829067; IPI with Aicda PMID:21186367
- Ptch1: enables, IPI with Shh PMID:10500113; IPI with UniProtKB:Q96EY1 PMID:17230190; IPI with Gpr37l1 (occurs in Bergmann glial cell; has input Gpr37l1) PMID:24062445; IPI with PR:Q9JJS0 (has input PR:Q9JJS0) PMID:25639508; 1 more
- Ptchd1: enables, IPI with Dlg4 (occurs in dendrite; occurs in synapse) PMID:28416808; IPI with Dlg4 (has input Dlg4) PMID:29118110; IPI with Vps35 (has input Vps35) PMID:29118110; IPI with Dlg4 (occurs in dendrite; occurs in synapse) PMID:29118110
- Pten: enables, IPI with Nherf1 PMID:16456542; IPI with Nherf2 PMID:16456542; IPI with Cenpc1 PMID:17218262; IPI with Nherf1 PMID:18190691; 5 more
- Ptf1a: enables, IPI with Rbpj PMID:11318877
- Ptger3: enables, IPI with Gnai2 (has input Gnai2) PMID:8076637
- Ptgfrn (prostaglandin F2 receptor negative regulator): enables, IPI with Cd81 PMID:23575678
- Ptgs2: enables, IPI with Nos1 PMID:18650379
- Ptgs2os: enables, IPI with Hnrnpa2b1 (has input Hnrnpa2b1) PMID:23907535; IPI with Hnrnpab (has input Hnrnpab) PMID:23907535
- Ptk2: enables, IPI with Lpxn PMID:12674328; IPI with Pxn (occurs in focal adhesion; occurs in dendritic spine) PMID:15138291; IPI with Ephb2 (occurs in dendritic spine) PMID:16298995; IPI with Pxn (occurs in focal adhesion; occurs in dendritic spine) PMID:16298995; 16 more
- Ptk2b: enables, IPI with Arhgap10 (has input Arhgap10) PMID:11238453; IPI with Src (has input Src) PMID:11274221; IPI with Ptpn12 PMID:12674328; IPI with Asap1 (occurs in fibroblast) PMID:12771146; 4 more
